GO0032091 negative regulation of protein binding
Rattus norvegicus, miEAA, miRWalk GO mature

microRNAs (2):
- rno-let-7a-5p
- rno-miR-18a-5p
